Organism: Caenorhabditis elegans
Source: WormEnrichr library Coexpression Predicted GO Biological Process 2018
Set type: genes predicted for the term from their co-expression with genes already linked to it

Genes (169):
aap-1, aka-1, ani-2, apc-1, ari-1.4, aspm-1, athp-2, atl-1, atx-3, C17G10.1, cas-2, catp-6, cdc-25.1, cdc-48.1, cdk-11.1, cec-10, cep-1, chl-1, cku-70, clk-2, coh-3, coh-4, cpb-3, cye-1, cyp-31A3,
czw-1, daf-18, dna-2, dog-1, drh-3, drp-1, drsh-1, ect-2, ego-1, eif-2A, elli-1, eri-1, exo-1, F25G6.9, F52B5.2, F52C6.3, F56D2.2, fan-1, fbf-1, fem-3, gla-3, gld-3, glh-2, glp-1, gly-14,
gon-14, gon-4, gro-1, hcp-2, hcp-4, him-1, him-17, him-18, him-3, hira-1, hop-1, hpr-17, hrde-1, htp-3, ima-1, ima-2, immt-2, ints-2, inx-14, inx-22, ipla-3, isw-1, K12D12.5, kca-1, klp-19,
let-99, lex-1, mans-4, meg-4, met-2, mex-5, mog-7, mre-11, msh-2, msh-5, msh-6, mut-14, mut-7, natc-1, nfx-1, nish-1, nmy-2, nop-1, nos-1, npp-10, npp-14, npp-15, npp-21, npp-6, npp-9,
nse-4, ntl-2.2, ocrl-1, orc-1, parg-1, pash-1, pgap-1, pgs-1, plk-1, plk-2, pms-2, pold-1, pole-1, polq-1, prg-1, puf-5, puf-8, R05D3.12, rad-50, rcor-1, rga-3, rme-2, rnp-8, rod-1, rpn-5,
rrf-3, rsa-2, rtel-1, sart-3, scc-1, sdha-2, sep-1, sin-3, slx-1, smc-4, smgl-2, snpc-1.2, spd-2, spd-5, sqv-5, such-1, sun-1, swah-1, T05H10.1, T12C9.7, T16G12.6, tbc-2, tbcd-1, tim-1, toca-2,
tpp-2, uba-1, ufd-3, ulp-1, usip-1, usp-46, usp28, vha-7, wago-4, wee-1.3, wrn-1, xpf-1, zif-1, zipt-7.1, ZK973.1, ztf-8, zwl-1, zyg-11, zyg-9

Set: DNA recombination (GO:0006310)
